Organism: Homo sapiens
Source: Enrichr library PFOCR Pathways 2023
Set type: genes read from a pathway figure of a published paper
Resource: https://pfocr.wikipathways.org/

Genes (12):
COMP SMAD4 SMO TIMP1 PTCH1 SMAD3 CAV1 NOX4 TGFBR2 SMAD2 NOTCH1 SHH

Gene list: PMC4850468 F1
Study: PMC4850468
